# Z4.aappp

Organism: Caenorhabditis elegans
Source: Alliance of Genome Resources curated wild-type expression

post-embryonic cell of pedigree Z4.aappp

Genes expressed here (1):
- lin-12 (lin-12/Notch intracellular domain): (Nematoda Life Stage, in situ reporter) PMID:8647389

Identifier: WBbt:0007749
Parent terms: is a post-embryonic cell
